Organism: Homo sapiens
Source: Enrichr library GeDiPNet 2023
Set type: genes associated with a disease
Resource: http://gedipnet.bicnirrh.res.in/

Genes (16):
ARID1A DMXL2 HESX1 IGSF1 KATNIP LHX3 LHX4 MAGEL2 NIN POU1F1 PROP1 RALGAPB SETBP1 SLC30A10 TRHR TSHB

Gene set: Central Hypothyroidism
